Phenotype: Kinetic tremor
Species: Homo sapiens
Database: Human Phenotype Ontology gene annotations
Description: Tremor that occurs during any voluntary movement. It may include visually or non-visually guided movements. Tremor during target directed movement is called intention tremor.
Identifier: HP:0030186
Synonyms: Essential tremor
Parent terms: is a Action tremor
Child terms with annotated genes: Intention tremor (115)

Genes with this phenotype in their diseases (9):
- PPP1R15B (protein phosphatase 1 regulatory subunit 15B): microcephaly, short stature, and impaired glucose metabolism 2 (OMIM:616817)
- MAOA (monoamine oxidase A): Brunner syndrome (OMIM:300615)
- GRIK2 (glutamate ionotropic receptor kainate type subunit 2): intellectual developmental disorder, autosomal recessive 6 (OMIM:611092, 1/2)
- ATXN10 (ataxin 10): Spinocerebellar ataxia type 10 (ORPHA:98761, frequent)
- AFG3L2 (AFG3 like matrix AAA peptidase subunit 2): Spinocerebellar ataxia type 28 (ORPHA:101109, occasional)
- TENM4 (teneurin transmembrane protein 4): tremor, hereditary essential, 5 (OMIM:616736, 7/8)
- ATXN2 (ataxin 2): Spinocerebellar ataxia type 2 (ORPHA:98756, frequent)
- XPNPEP3 (X-prolyl aminopeptidase 3): nephronophthisis-like nephropathy 1 (OMIM:613159, 3/5)
- NOTCH2NLC (notch 2 N-terminal like C): essential tremor 6 (OMIM:618866)

Further genes annotated to more specific terms (113):
GJC2, TECR, RFC1, PI4KA, AMACR, MPLKIP, TSPOAP1, ANO10, SNCA, TBP, SCYL1, FBXO7, SMG9, FARS2, ERCC6, LMNB1, ERCC8, POLR3A, ITM2B, FXN, KNSTRN, HMBS, SCP2, ABHD12, HYCC1,
ABCB7, ADPRS, WDR81, TGM6, FMR1, PPP2R5C, LAMB1, PLA2G6, ELOVL4, PRICKLE1, CACNA1C, KIF1C, ATP2B3, PSAP, GTF2H5, CSTB, POU4F1, EPRS1, PNPLA6, QRICH1, NKX2-1, TPR, ERCC3, RAB3A, SACS,
LMAN2L, TTR, SCARB2, RNF113A, CACNA1A, CWF19L1, SPTBN2, OPHN1, NONO, KCNJ10, KCNK4, EEFSEC, TMCO1, TMEM70, MAL, HSD17B4, CCDC88C, POLG, PLP1, NOP56, ERCC2, GSS, INPP4A, RBSN, RNU12,
ITPR1, VLDLR, PEX10, CTDP1, UNC13A, TARS1, MRE11, PMM2, GTF2E2, RARS1, KCNN2, CAMTA1, SEMA6B, CARS1, PPP2R2B, VWA3B, UCHL1, LEMD2, GJB1, PIK3CA, UFC1, TMEM63A, DBR1, TMEM240, TMEM106B,
ARSA, SPTBN1, PTEN, NFASC, POLR3B, ATCAY, SLC25A46, PIK3CD, KDM6B, TPK1, RFC4, AARS1, ATM
